Organism: Schizosaccharomyces pombe
Source: PomBase single-locus phenotype annotations

Genes whose perturbation gives this phenotype (3):
- mnl1 (alpha mannosidase Mnl1): mnl1delta (deletion, Enzyme assay data) PMID:16079177
- gda1 (guanosine diphosphatase): gda1delta (deletion, Substance quantification) PMID:12686557
- ams1 (alpha-mannosidase): ams1delta (deletion, Enzyme assay data) PMID:16079177

Phenotype: normal Man8GlcNAc level
A cell phenotype observed in the vegetative growth phase of the life cycle in which the amount of Man8GlcNAc2 measured in a cell is normal (i.e. indistinguishable from wild type). Man8GlcNAc2 is any N-glycan that consists of a branched ten-membered mannooligosaccharide containing eight D-mannosyl residues and two N-acetylglucosamine residues.
Identifier: FYPO:0001142
Synonyms: normal cellular Man8GlcNAc level; normal Man8GlcNAc level during vegetative growth; normal Man8GlcNAc2 level
Parent terms: is a normal polysaccharide level
